GO term: membrane raft assembly
Species: Bos taurus
Database: Gene Ontology annotations
Description: The aggregation, arrangement and bonding together of a set of components to form a membrane raft, a small (10-200 nm), heterogeneous, highly dynamic, sterol- and sphingolipid-enriched membrane domains that compartmentalizes cellular processes.
Identifier: GO:0001765
Synonyms: lipid raft assembly
Parent terms: is a membrane raft organization; is a membrane assembly
Child terms with annotated genes: plasma membrane raft assembly (8)
Aspect: biological process
Evidence codes: IEA electronic annotation; ISS sequence or structural similarity

Genes annotated directly (2):
- EMP2 (epithelial membrane protein 2): involved in, ISS
- S100A10 (S100 calcium binding protein A10): involved in, IEA

Further genes annotated to more specific terms (7):
CAV1, CAV2, CAV3, FLOT1, ILK, IQGAP1, PACSIN2
